Organism: Gallus gallus
Source: Gene Ontology annotations
Aspect: molecular function
Evidence codes: IEA electronic annotation

Genes annotated directly (1):
- DDX11 (DEAD/H-box helicase 11): enables, IEA

GO term: triplex DNA binding
Binding to a DNA triple helix. The formation of triple helical DNA has been evoked in several cellular processes including transcription, replication, and recombination.
Identifier: GO:0045142
Parent terms: is a DNA binding
